Pathway: BIOCARTA_IL5_PATHWAY
Species: Rattus norvegicus
Database: MSigDB C2, Enrichment Map gene sets
Note: members projected from human orthologs

Genes (10):
- Il5ra (interleukin 5 receptor subunit alpha)
- Il6 (interleukin 6)
- RT1-Da (RT1 class II, locus Da)
- Il4 (interleukin 4)
- Ccr3 (C-C motif chemokine receptor 3)
- Il5 (interleukin 5)
- Il1b (interleukin 1 beta)
- Cd4 (Cd4 molecule)
- RT1-Db1 (RT1 class II, locus Db1)
- Ccl11 (C-C motif chemokine ligand 11)
